# GOBP_TELOMERASE_HOLOENZYME_COMPLEX_ASSEMBLY

Organism: Mus musculus
Source: MSigDB 2026.2.Mm, GO biological process

telomerase holoenzyme complex assembly

Members (8):
- Atm (ataxia telangiectasia mutated)
- Atr (ataxia telangiectasia and Rad3 related)
- Dkc1 (dyskeratosis congenita 1, dyskerin)
- Hsp90aa1 (heat shock protein 90, alpha (cytosolic), class A member 1)
- Hsp90ab1 (heat shock protein 90 alpha (cytosolic), class B member 1)
- Naf1 (nuclear assembly factor 1 ribonucleoprotein)
- Nvl (nuclear VCP-like)
- Ptges3 (prostaglandin E synthase 3)

Exact source: GO:1905323
